Organism: Rattus norvegicus
Source: miEAA, GO Annotations indirect mature

microRNAs (28):
rno-let-7a-5p rno-let-7i-5p rno-miR-1-3p rno-miR-124-3p rno-miR-128-3p rno-miR-133a-3p rno-miR-133b-3p rno-miR-135a-5p rno-miR-141-3p rno-miR-144-3p rno-miR-145-5p rno-miR-146a-5p rno-miR-17-5p rno-miR-181a-5p rno-miR-181c-5p rno-miR-195-5p rno-miR-199a-5p rno-miR-21-5p rno-miR-22-5p rno-miR-221-5p rno-miR-27a-3p rno-miR-290 rno-miR-29a-3p rno-miR-29b-3p rno-miR-29c-3p
rno-miR-30a-5p rno-miR-30e-5p rno-miR-344b-1-3p

microRNA set: membrane raft (GO:0045121)
